# immunodeficiency 15A

Organism: Drosophila melanogaster
Source: Alliance of Genome Resources disease annotations
Evidence codes: IEA electronic annotation

A combined T cell and B cell immunodeficiency characterized by immune dysregulation, combined T and B cell deficiency, inflammation, and epithelial defects that has material basis in heterozygous missense mutation in the IKBKB gene on chromosome 8p11.21.

Associated genes (1):
- IKKbeta (I-kappaB kinase beta): implicated via orthology, IEA based on IKBKB (Hsa), Ikbkb (Mmu)

Identifier: DOID:0111960
Synonyms: IMD15A
Parent terms: is a autosomal dominant disease; is a combined T cell and B cell immunodeficiency; is a IMMUNODEFICIENCY 15
